microRNA set: EFS
Species: Homo sapiens
Database: miEAA, NPInter mature

microRNAs (18):
hsa-miR-1225-3p hsa-miR-1237-3p hsa-miR-1275 hsa-miR-1299 hsa-miR-139-3p hsa-miR-148a-3p hsa-miR-148b-3p hsa-miR-152-3p hsa-miR-3175 hsa-miR-346 hsa-miR-4290 hsa-miR-431-3p hsa-miR-449c-3p hsa-miR-491-3p hsa-miR-518c-3p hsa-miR-589-3p hsa-miR-619-3p hsa-miR-769-3p
